Transcription factor: YRA1 (RNA-binding protein YRA1)
Species: Saccharomyces cerevisiae
Database: TFLink, small- and large-scale evidence

Targets (25):
- FPR1 (peptidylprolyl isomerase FPR1)
- ADE16 (bifunctional phosphoribosylaminoimidazolecarboxamide formyltransferase/IMP cyclohydrolase ADE16)
- MCM3 (MCM DNA helicase complex subunit MCM3)
- FMP25 (Fmp25p)
- ISW2 (DNA translocase)
- TFA2 (transcription factor TFIIE subunit TFA2)
- UTR5 (Utr5p)
- SPO19 (Spo19p)
- SNU66 (U4/U6-U5 snRNP complex subunit SNU66)
- PRE1 (proteasome core particle subunit beta 4)
- IMD2 (IMP dehydrogenase IMD2)
- MTC7 (Mtc7p)
- CUE5 (ubiquitin-binding protein CUE5)
- MGR1 (Mgr1p)
- ADK1 (adenylate kinase ADK1)
- PSF1 (DNA replication protein PSF1)
- NVJ2 (Nvj2p)
- BUD20 (Bud20p)
- BUD22 (Bud22p)
- MUD1 (Mud1p)
- NUP120 (Nup120p)
- VMA13 (H(+)-transporting V1 sector ATPase subunit H)
- UBI4 (ubiquitin)
- RPA34 (DNA-directed RNA polymerase I subunit RPA34)
- DFR1 (dihydrofolate reductase)
